# Achondroplasia

Organism: Homo sapiens
Source: Enrichr library Rare Diseases GeneRIF ARCHS4 Predictions
Set type: genes associated with a disease
Resource: https://www.ncbi.nlm.nih.gov/gene/about-generif

Genes (200):
ABCC1, ABL1, ACIN1, ACTN1, ACTN4, ADD1, AKT1, ANKRD52, ANXA6, AP3D1, APH1A, APP, ARFGAP1, ARHGAP35, ARHGEF11, ARHGEF17, ASXL1, ATN1, ATP1A1, ATRN, ATXN2L, ATXN7L3, BAG6, BCAR1, BCL2L2,
BCL9L, BLTP2, BTBD2, CARM1, CCAR2, CDC42BPB, CEMIP2, CHPF, CHPF2, CIC, CKAP4, CMTR1, CNOT12, COL16A1, COL18A1, CTDSP2, CTNND1, DAB2IP, DAG1, DDX17, DLST, DNM2, DVL3, EIF4G1, EMILIN1,
ERF, ERGIC1, EVC, FAM168B, FGFRL1, FKBP10, FLNA, FN1, FSCN1, GANAB, GBF1, GCN1, GNB1, GPR107, GTF3C1, HDLBP, HIRA, HNRNPL, HNRNPUL1, HNRNPUL2, HS6ST1, HTRA1, HTT, HYOU1, IGF2R,
ILRUN, INPPL1, INTS1, ISY1-RAB43, ITGB5, KDM5C, KHNYN, KHSRP, KIF1C, KIRREL1, LAMB1, LAMB2, LAMC1, LASP1, LENG8, LRP1, LRP10, LRP5, LZTS2, MAP4, MAPK8IP3, MEGF8, MGAT4B, MGAT5, MINK1,
MLEC, MLLT1, MOGS, MPRIP, MRC2, MYH9, MYO1C, NACC1, NCOR2, NDST1, NFE2L1, NID1, NOMO1, NOMO2, NOP9, NUCB1, P4HB, PBX2, PCNX3, PHRF1, PIP5K1C, PLCG1, PLOD1, PLXNA1, PLXNB2,
POFUT2, POLR2A, PRAG1, PRKCSH, PRR12, PRRC2A, PRRC2B, PTK7, PTPA, PTPN23, RAB11FIP5, RAB5B, RAD23B, RAPGEF1, RP11-1212A22.1, RP11-958N24.1, RRBP1, RUSF1, SBF1, SCAF1, SCAP, SCARF2, SDF4, SEC16A, SEC61A1,
SELENON, SEPTIN9, SERPINH1, SH3BP4, SH3BP5L, SH3PXD2A, SHC1, SIN3B, SKI, SLC12A4, SLC39A14, SLC39A7, SMARCD1, SMG5, SNRNP70, SNX33, SPTBN1, SREBF2, SRRM2, SUPT6H, SURF4, SZRD1, TAOK2, TGOLN2, TM9SF4,
TMEM184B, TMEM259, TMEM63B, TNFRSF10B, TPM4, TRAF7, TRAM2, TRIP12, TRRAP, TSPAN9, TTYH3, U2AF2, UBE2Z, UBP1, UBR4, UPF1, VAV2, WDR1, WIZ, YAP1, ZC3H7B, ZDHHC5, ZDHHC8, ZFAND3, ZSWIM8
